Organism: Homo sapiens
Source: miEAA, miRBase Seed family mature

microRNAs (1):
- hsa-miR-6505-5p

microRNA set: UGGAAUA
